Organism: Caenorhabditis elegans
Source: WormEnrichr library Phenotypes WormBase 2018
Set type: genes associated with a phenotype

Genes (34):
unc-40, cam-1, egl-43, cfz-2, unc-6, dpy-23, egl-5, mig-12, egl-27, lin-17, egl-18, unc-73, egl-20, mom-5, hst-2, unc-71, ham-3, vab-8, egl-44, ham-2, vps-35, mig-1, mig-2, sdn-1, madd-2,
mig-10, mig-14, egl-46, ham-1, C08C3.7, pst-1, nck-1, slt-1, vps-26

Gene set: HSN migration variant WBPhenotype:0000470
